Organism: Homo sapiens
Source: Enrichr library BioPlex 2017
Set type: proteins that physically interact with the named protein or belong to its complex
Resource: http://bioplex.hms.harvard.edu/

Genes (32):
- ACAD9 (acyl-CoA dehydrogenase family member 9)
- ATP5F1D (ATP synthase F1 subunit delta)
- C3AR1 (complement C3a receptor 1)
- ECSIT (ECSIT signaling integrator)
- ENPP6 (ectonucleotide pyrophosphatase/phosphodiesterase 6)
- FAM174A (family with sequence similarity 174 member A)
- FUT1 (fucosyltransferase 1 (H blood group))
- GALNT6 (polypeptide N-acetylgalactosaminyltransferase 6)
- HDAC10 (histone deacetylase 10)
- ITM2A (integral membrane protein 2A)
- LPAR1 (lysophosphatidic acid receptor 1)
- MT-ND4 (mitochondrially encoded NADH dehydrogenase 4)
- MT-ND5 (mitochondrially encoded NADH dehydrogenase 5)
- NCALD (neurocalcin delta)
- NDUFA13 (NADH:ubiquinone oxidoreductase subunit A13)
- NDUFA8 (NADH:ubiquinone oxidoreductase subunit A8)
- NDUFAF1 (NADH:ubiquinone oxidoreductase complex assembly factor 1)
- NDUFB1 (NADH:ubiquinone oxidoreductase subunit B1)
- NDUFB10 (NADH:ubiquinone oxidoreductase subunit B10)
- NDUFB11 (NADH:ubiquinone oxidoreductase subunit B11)
- NDUFB3 (NADH:ubiquinone oxidoreductase subunit B3)
- NDUFB6 (NADH:ubiquinone oxidoreductase subunit B6)
- NDUFB7 (NADH:ubiquinone oxidoreductase subunit B7)
- NDUFB8 (NADH:ubiquinone oxidoreductase subunit B8)
- NDUFB9 (NADH:ubiquinone oxidoreductase subunit B9)
- NDUFC2 (NADH:ubiquinone oxidoreductase subunit C2)
- NDUFS3 (NADH:ubiquinone oxidoreductase core subunit S3)
- NDUFS6 (NADH:ubiquinone oxidoreductase subunit S6)
- NDUFS7 (NADH:ubiquinone oxidoreductase core subunit S7)
- PSMG3 (proteasome assembly chaperone 3)
- TACR1 (tachykinin receptor 1)
- YIPF3 (Yip1 domain family member 3)

Gene list: NDUFB5
